Hypoproteinemia
Rattus norvegicus, Rat Genome Database disease ontology annotations

A condition in which total serum protein level is below the normal range. Hypoproteinemia can be caused by protein malabsorption in the gastrointestinal tract, EDEMA, or PROTEINURIA.

Identifier: DOID:9002513
Synonyms: Hypoproteinemias
Parent terms: is a blood protein disease
Child terms with annotated genes: Hypoalbuminemia (21)
Evidence codes: IAGP association of genotype and phenotype; IDA direct assay; ISO sequence orthology

Genes annotated directly (8):
- Alb (albumin): IAGP PMID:1690892 | susceptibility, ISO PMID:7937781
- Apoa1 (apolipoprotein A1): IDA PMID:2123716
- B2m (beta-2 microglobulin): susceptibility, ISO PMID:16549777
- Cdan1 (codanin 1): ISO from ClinVar PMID:25741868
- Gh1 (growth hormone 1): treatment, ISO PMID:11986720
- Il17f (interleukin 17F): ISO PMID:36483566
- Lipc (lipase C, hepatic type): IAGP PMID:10844597
- Rps6kb1 (ribosomal protein S6 kinase B1): IDA PMID:16169275

Further genes annotated to more specific terms (19):
Nphs2, Mttp, Il6, Col4a1, Pnkp, Tnfrsf1b, Setx, Stat3, Cars1, Crb2, A2m, Col7a1, Atp7b, Nup107, Slc35a2, Fra10ac1, Adamts3, Aptx, Magel2
